# muscle cell of abdominal 3 dorsal transverse muscle 1

Organism: Drosophila melanogaster
Source: FlyBase phenotype annotations (phenotypic class, or the anatomical structure affected)

Any muscle cell (FBbt:00005074) that is part of some abdominal 3 dorsal transverse muscle 1 (FBbt:00058577).

Genes whose perturbation gives this phenotype (2):
- insc (inscuteable): insc<P8> PMID:7615665
- tin (tinman): tin<346> PMID:9621427

Identifier: FBbt:00000764
Synonyms: A3 DT1 cell
Parent terms: is a muscle cell of A1-7 dorsal transverse muscle 1; is a abdominal 3 transverse muscle cell; part of abdominal 3 dorsal transverse muscle 1
